GO term: positive regulation of nucleoside transport
Species: Mus musculus
Database: Gene Ontology annotations
Description: Any process that activates or increases the frequency, rate or extent of the directed movement of a nucleoside into, out of or within a cell, or between cells, by means of some agent such as a transporter or pore.
Identifier: GO:0032244
Synonyms: up regulation of nucleoside transport; up-regulation of nucleoside transport; upregulation of nucleoside transport
Parent terms: is a positive regulation of nucleobase-containing compound transport; is a regulation of nucleoside transport
Regulates: positively regulates nucleoside transport
Aspect: biological process
Evidence codes: IEA electronic annotation; ISO sequence orthology

Genes annotated directly (1):
- Adora1 (adenosine A1 receptor): involved in, ISO; IEA
